Organism: Rattus norvegicus
Source: Rat Genome Database disease ontology annotations
Evidence codes: IEP expression pattern

Genes annotated directly (3):
- Tlr2 (toll-like receptor 2): treatment, IEP PMID:19781370
- Tlr4 (toll-like receptor 4): treatment, IEP PMID:19781370
- Il6 (interleukin 6): treatment, IEP PMID:19781370

Disease: Vibrio Vulnificus Infection
Identifier: DOID:9000471
Parent terms: is a Vibrio Infections
